Organism: Homo sapiens
Source: Enrichr library Rummagene kinases
Set type: gene sets mined from supplementary tables of open-access papers
Resource: https://rummagene.com/

Genes (42):
RAD23B, PCBP1, MLF2, ATXN3, SCYL2, TOLLIP, TBP, NFYB, EPS15, NUMBL, AKAP8L, BMP2K, YAP1, EWSR1, HSPA1B, TOM1, HSPA2, NFYA, UBQLN2, TAF15, PSMD4, ARFGAP1, HTT, TARDBP, TNRC6B,
PICALM, DNAJB2, EPS15L1, FUS, MAGED1, PTK2, NCKIPSD, DNAJA2, SEC23A, STUB1, DNAJA1, RPS27A, DDX17, DCTN3, MED15, NFYC, STX12

Gene list: PMC8589980-41467 2021 26684 MOESM4 ESM.xlsx-Known HTT Interactors HDinHD-HEK Cells Httex1 72Q Vs 16Q EPHA3
Study: PMC8589980
